Endothelial Cell Muscle Human
Homo sapiens, Enrichr library CellMarker 2024

Set type: marker genes of a cell type
Resource: http://bio-bigdata.hrbmu.edu.cn/CellMarker/

Genes (10):
CDH5, CLEC14A, KDR, MCAM, NCAM1, PECAM1, PTPRB, PTPRC, SOX18, VWF
